warm
Homo sapiens, Harmonizome dataset GeneRIF Biological Term Annotations

Set type: biological term
Association: gene-biological term associations from literature-supported statements describing functions of genes
Measurement: association by literature curation

Genes (7):
- CD47 (CD47 molecule)
- CD59 (CD59 molecule (CD59 blood group))
- CR1 (complement C3b/C4b receptor 1 (Knops blood group))
- HMOX1 (heme oxygenase 1)
- SCGB1A1 (secretoglobin family 1A member 1)
- SIRPA (signal regulatory protein alpha)
- TRPV4 (transient receptor potential cation channel subfamily V member 4)
